# protein localization to nucleolus

Organism: Homo sapiens
Source: Gene Ontology annotations
Aspect: biological process
Evidence codes: EXP inferred from experiment; IBA biological aspect of ancestor; IDA direct assay; IEA electronic annotation; IMP mutant phenotype

A process in which a protein is transported to, or maintained in, a location within a nucleolus.

Genes annotated directly (14):
- RPF2 (ribosome production factor 2 homolog): involved in, IMP PMID:24120868
- WRN (WRN RecQ like helicase): acts upstream of or within, IDA PMID:11420665
- HEATR1 (HEAT repeat containing 1): involved in, IDA (has input MYC) PMID:38225354
- RRS1 (regulator of ribosome synthesis 1): involved in, IMP PMID:24120868
- RAN (RAN, member RAS oncogene family): involved in, IMP (has input CAPG) PMID:18938132
- NOP53 (NOP53 ribosome biogenesis factor): involved in, IEA
- UTP25 (UTP25 small subunit processome component): involved in, IDA PMID:27657329
- RRP7A (ribosomal RNA processing 7 homolog A): involved in, IMP PMID:33199730
- NOL8 (nucleolar protein 8): involved in, IMP (has input DDX47) PMID:16963496; IBA
- NOC4L (nucleolar complex associated 4 homolog): involved in, IMP PMID:27798105
- UTP14A (UTP14A small subunit processome component): involved in, IMP PMID:27798105
- NOP14 (NOP14 nucleolar protein): involved in, IMP PMID:27798105
- CDKN2A (cyclin dependent kinase inhibitor 2A): involved in, EXP (has input MDM2) PMID:10801444
- PINX1 (PIN2 (TERF1) interacting telomerase inhibitor 1): involved in, IDA (has input TERF1) PMID:24415760

Identifier: GO:1902570
Synonyms: protein localisation in nucleolus; protein localisation to nucleolus; protein localization in nucleolus
Parent terms: is a protein localization to nucleus
